Gene list: GOBP_PROTEIN_FOLDING
Species: Mus musculus
Database: MSigDB 2026.2.Mm, GO biological process
Description: protein folding
Exact source: GO:0006457

Members (199):
Agr2, Ahsa1, Ahsa2, Ahsp, Aip, Anp32e, Aplf, Arl2, Atpaf2, B2m, Bag1, Bag3, Bag5, Calr, Calr3, Calr4, Canx, Ccdc47, Cct2, Cct3, Cct4, Cct5, Cct6a, Cct6b, Cct7,
Cct8, Cct8l1, Cd74, Cdc123, Cdc37, Cdc37l1, Chordc1, Clgn, Clpx, Clu, Cmc1, Coa3, Cox14, Cox19, Creld2, Crtap, Cryaa, Cryab, Cwc27, Cybc1, Dffa, Dnaja1, Dnaja2, Dnaja3, Dnaja4,
Dnajb1, Dnajb11, Dnajb12, Dnajb13, Dnajb14, Dnajb2, Dnajb3, Dnajb4, Dnajb5, Dnajb6, Dnajb7, Dnajb8, Dnajc1, Dnajc10, Dnajc18, Dnajc2, Dnajc25, Dnajc3, Dnajc5, Dnajc7, Dnlz, Elp6, Entpd5, Ero1a, Ero1b,
Erp27, Erp29, Erp44, Fkbp10, Fkbp1a, Fkbp1b, Fkbp4, Fkbp5, Fkbp6, Fkbp8, Fkbp9, Grn, Grpel1, Grpel2, H2-DMa, H2-DMb1, H2-DMb2, Hdac4, Hsp90aa1, Hsp90ab1, Hsp90b1, Hspa13, Hspa14, Hspa1a, Hspa1b,
Hspa1l, Hspa2, Hspa4, Hspa4l, Hspa5, Hspa8, Hspa9, Hspb1, Hspb2, Hspb6, Hspd1, Hspe1, Hspe1-rs1, Hsph1, Hypk, Khsrp, Lonp1, Lyrm7, Mesd, Mettl21a, Mkks, Naa10, Nktr, Nmnat3, Nppa,
Nppb, Nppc, Nudc, Nudcd2, Nudcd3, P3h1, P4hb, Pbdc1, Pdcd5, Pdcl, Pdcl2, Pdcl3, Pdia2, Pdia3, Pdia4, Pdia5, Pdilt, Pdrg1, Pet100, Pex19, Pfdn1, Pfdn2, Pfdn4, Pfdn5, Pfdn6,
Pofut2, Ppia, Ppib, Ppic, Ppid, Ppie, Ppif, Ppig, Ppih, Ppil1, Ppil2, Ppil3, Psmd9, Ptges3, Ptges3l, Qsox1, Qsox2, Ranbp2, Ric3, Ric8a, Ric8b, Sdf2, Sdf2l1, Selenof, Serpinh1,
Sgta, Sh3glb1, Snrnp70, St13, Stub1, Tapbp, Tbcd, Tbce, Tcp1, Telo2, Tor1a, Trap1, Tsc1, Ttc4, Tuba1a, Txndc5, Ube4b, Unc45a, Unc45b, Vbp1, Wdr83os, Wipf1, Zmynd10, Zpr1
